Organism: Arabidopsis thaliana
Source: AGRIS AtRegNet

Confirmed direct targets, PMID 25533953 (2):
CYP98A3 VND7

Confirmed direct targets, activated, PMID 16649111 (6):
- AT1G52560 (HSP20-like chaperones superfamily protein)
- HSP21 (heat shock protein 21)
- APX2 (ascorbate peroxidase 2)
- HSP18.2 (heat shock protein 18.2)
- ATHSP22.0 (HSP20-like chaperones superfamily protein)
- Hsp70b (heat shock protein 70B)

Transcription factor: HSFB2A (AT5G62020)
